# protein serine/threonine kinase activity

Organism: Nakaseomyces glabratus CBS 138
Source: Gene Ontology annotations
Aspect: molecular function
Evidence codes: IEA electronic annotation

Catalysis of the reactions: ATP + protein serine = ADP + protein serine phosphate, and ATP + protein threonine = ADP + protein threonine phosphate.

Genes annotated directly: enables, IEA (21):
- CAGL0H01639g
- CAGL0M08404g
- CAGL0E05720g
- CAGL0C00473g
- CAGL0H10318g
- CAGL0M09361g
- CAGL0I04422g
- CAGL0K11550g
- CKA2 (casein kinase 2 catalytic subunit CKA2)
- CAGL0G09020g
- RAD53 (serine/threonine/tyrosine protein kinase RAD53)
- CAGL0M10153g
- CAGL0C02893g
- CAGL0H03553g
- CAGL0B04301g
- CAGL0I08349g
- CAGL0H08019g
- CAGL0E02145g
- CAGL0L11594g
- CAGL0K06479g
- CAGL0I05390g

Further genes annotated to more specific terms (8):
CAGL0D02002g, FUS3, GCN2, HOG1, SLT2, SSK2, STE11, STE20

Identifier: GO:0004674
Parent terms: is a protein kinase activity
Child terms with annotated genes: cyclin-dependent protein serine/threonine kinase activity (1); eukaryotic translation initiation factor 2alpha kinase activity (1); MAP kinase activity (3); MAP kinase kinase kinase activity (1); ribosomal protein S6 kinase activity (1); MAP kinase kinase kinase kinase activity (2); RNA polymerase II CTD heptapeptide repeat kinase activity (4); histone H3S10 kinase activity (1)
